Organism: Homo sapiens
Source: Harmonizome dataset GeneRIF Biological Term Annotations
Set type: biological term
Association: gene-biological term associations from literature-supported statements describing functions of genes
Measurement: association by literature curation

Genes (316):
MIR21, HTR4, WNT1, CDKN2D, KRT7, MIR17, HMGA1, CDH3, GSTP1, AHR, DNMT3B, CTNNB1, CDKN2A, LPAR1, GHRHR, TRPM7, ZNF331, SLC9A3, CRTC3, ALOX15B, TNXB, CCR6, ALCAM, TP53, PRDX1,
CTSB, EGFR, MMP1, VEGFA, ALPK2, GPX1, MTHFR, SDHD, EEF1A2, CCNA2, NR0B1, IL10, ATM, MTR, PAX2, MYB, SNAI1, CYP2C9, BRAF, AMACR, AGTR2, XRCC2, NHERF2, LHCGR, CTNNA1,
PCNA, LEPR, CXCL8, TERT, EPOR, CDKN2C, CDKN2B, ALOX15, GPX4, TMPRSS15, FBXW7, AGTR1, IL22RA1, GSN, NOX1, NAT1, GHR, CYP1A1, PRKAR1A, MGMT, CDK4, KLK14, CYP1A2, MSH2, SELENOP,
CDKN1A, RAF1, MMP13, CD24, CYP11A1, SLC9A2, NR5A1, SNAI2, MT1F, GSTT1, MUC1, SCGN, KRAS, FAS, GPX3, MIR182, IL11, CYP11B2, SNAP25, GPX2, HES5, PCSK1, VDR, MMP2, CTSL,
TRHR, TP73, AIFM1, FSCN1, TGFB1, MUTYH, TPX2, CCL20, NME1, FASLG, PTGS2, SEL1L, CRTC1, MUC6, BRCA1, RBL1, TWIST1, ARG2, KL, AXIN2, CD34, HMOX1, PNKP, SNAP23, OGG1,
DEFA6, ADIPOQ, SFRP2, S100A1, CDKN1B, STT3A, IL6ST, OGN, HNF1A, MIR191, UTS2R, TSHR, FRZB, HNF1B, LRRC4, VAMP1, POMC, DIO2, TNFRSF1B, GLUL, CRP, KLRK1, KCNQ1OT1, RET, GNRHR,
EPHX1, PPARD, BMP4, MET, CYP24A1, LRIG3, CTBP1, S100P, WIF1, GSTM1, ESR1, EZR, CLU, GPC3, MKI67, FZD6, DDR1, MYH11, FGFR4, AR, HMGA2, SPDEF, KCNH1, TNFRSF1A, SSTR2,
KLK7, PTGS1, PDGFB, KRT19, NNAT, PTEN, GDF5, CXCL12, CASP3, REG4, POU5F1, ODC1, TNF, TNFSF10, TPO, KCNJ5, ADH1C, PMS2, EEF1A1, INHA, STX1A, PTCH1, PHB1, FGF2, RXRA,
BDKRB1, DCC, CD44, EPHB2, SRPX2, VEGFD, PLAG1, SHH, DDIT3, PRKCE, KLK10, SLC23A1, LGALS3, PDGFRA, LRIG2, XPC, IGF1R, STAT3, GNRH1, BCL2L11, MIR24-1, APC, MAPK8, XRCC3, CGA,
DIO1, PLEC, PAX8, PROM1, MLH1, BCL2, KCNK5, RNU6-1, IL22, MIR503, DPP4, SLIT2, MAML2, CASP9, PGR, GH1, SSTR5, NFE2L2, DIS3, CDX2, GLI1, SPN, NAT2, EPCAM, AKAP13,
MAP2, PTTG1, GNAS, MICA, WNT4, CASR, UGT1A6, SLC19A1, AIP, ERBB2, MYC, CDC73, CCND1, SSTR1, ACADVL, HGF, NR3C1, MCM2, FUT4, ALDH1A1, MMP9, MAPK1, VEGFC, SLC26A3, PDGFA,
TFF1, BIRC5, PRL, IL6, KRT13, IGFBP3, MMP7, CYP11B1, NRCAM, TXNRD1, MEN1, TCF4, CYP27B1, SLC23A2, ADH1B, BIRC7, NQO1, PECAM1, MDM2, NIBAN1, CGB3, CSNK1D, MIR92A1, TSPO, HIF1A,
ESR2, WNT6, CEMIP, ALOX5, CYP7A1, ALOX12, IGF1, AURKA, CDH1, NOS2, DRD2, GDF15, CNN1, MIR135B, ALDH2, SRSF1

Set: adenoma
A neoplasm arising from the epithelium. It may be encapsulated or non-encapsulated but non-invasive. The neoplastic epithelial cells may or may not display cellular atypia or dysplasia. In the gastrointestinal tract, when dysplasia becomes severe it is sometimes called carcinoma in situ. Representative examples are pituitary gland adenoma, follicular adenoma of the thyroid gland, and adenomas (or adenomatous polyps) of the gastrointestinal tract.. A neoplasm arising from the epithelium. It may be encapsulated or non-encapsulated but non-invasive. The neoplastic epithelial cells may or may not display cellular atypia or dysplasia. In the gastrointestinal tract, when dysplasia becomes severe it is sometimes called carcinoma in situ. Representative examples are pituitary gland adenoma, follicular adenoma of the thyroid gland, and adenomas (or adenomatous polyps) of the gastrointestinal tract. (Experimental Factor Ontology, EFO_0000232)
